microRNA set: LOXL1-AS1
Species: Homo sapiens
Database: miEAA, NPInter mature

microRNAs (9):
hsa-miR-1271-3p hsa-miR-182-3p hsa-miR-204-3p hsa-miR-211-3p hsa-miR-27b-3p hsa-miR-324-3p hsa-miR-326 hsa-miR-330-3p hsa-miR-96-5p
